Curated Gene Ontology annotations of one organism
Evidence codes: IDA direct assay; IPI physical interaction; ISS sequence or structural similarity

host cell Golgi apparatus (cellular component, GO:0044177)
- pc1 (RNA-directed RNA polymerase L): located in, ISS

host cell cytoplasm (cellular component, GO:0030430)
- pc3 (Nucleoprotein): located in, IDA PMID:40074903

host cell endoplasmic reticulum (cellular component, GO:0044165)
- pc1: located in, ISS

host cell endoplasmic reticulum-Golgi intermediate compartment (cellular component, GO:0044172)
- pc1: located in, ISS

host cell nucleoplasm (cellular component, GO:0044095)
- pc3: located in, IDA PMID:40074903

protein binding (molecular function, GO:0005515)
- pc3: enables, IPI with UniProtKB:Q75LV6 PMID:40074903

Organism: Rice stripe virus (isolate T)
